Organism: Homo sapiens
Source: DSigDB
Evidence: Therapeutic Target Database

Inhibitor (4):
- GABRA2 (gamma-aminobutyric acid type A receptor subunit alpha2)
- GABRA3 (gamma-aminobutyric acid type A receptor subunit alpha3)
- GABRA5 (gamma-aminobutyric acid type A receptor subunit alpha5)
- GABRG2 (gamma-aminobutyric acid type A receptor subunit gamma2)

Compound: CHEMBL52750
